Organism: Homo sapiens
Source: Orphanet rare diseases and associated genes

Associated genes (1):
- LDB3 (LIM domain binding 3): disease-causing germline mutation(s), PMID:20809097

Disease: Late-onset distal myopathy, Markesbery-Griggs type
A rare, genetic, non-dystrophic myofibrillar myopathy disorder characterized by late-adult onset of distal and/or proximal limb muscle weakness with initial involvement of posterior lower leg muscles, medial gastrocnemius and soleus. Patients present with ankle weakness followed by weakness of finger and wrist extensors and later on of proximal muscles. Ambulation is usually preserved. Late-onset associated cardiomyopathy and/or neuropathy has been reported in a minority of cases.
Identifier: ORPHA:98912
Parent terms: is a Autosomal dominant distal myopathy; is a Myofibrillar myopathy; is a Qualitative or quantitative defects of protein ZASP
